TBXT (T-box transcription factor T)
Homo sapiens, TransmiR v3, ChIP-seq

Level 1: binding at a predicted promoter (17):
- hsa-mir-3529
- hsa-mir-193a
- hsa-mir-7978
- hsa-mir-6776
- hsa-mir-9898
- hsa-mir-6728
- hsa-mir-4640
- hsa-mir-4745
- hsa-mir-6775
- hsa-mir-4750
- hsa-mir-130a
- hsa-mir-132
- hsa-mir-3674
- hsa-mir-4435-1
- hsa-mir-3680-2
- hsa-mir-6863
- hsa-mir-4519

Level 2: binding at a promoter supported by high-throughput data (3):
- hsa-mir-3119-2
- hsa-mir-3160-1
- hsa-mir-4485
